# RFX6 (regulatory factor X6)

Organism: Homo sapiens
Source: ChEA3, GTEx co-expression library
Content: the 300 genes whose expression follows the factor's most closely across GTEx samples

Co-expressed genes (300):
ERO1B, AKR7A3, MAP3K21, SH3YL1, ARSD, FAM3B, TRIM50, SLC30A8, MUC6, GCG, SPINK1, TMED6, GPR119, KCNK16, PRR15L, CYB561, INS, FOXA2, ELAPOR1, MNX1-AS2, HOMER2, SERP1, SIDT2, HNF1A-AS1, GHRL,
SGSM3, CHRNA7, FOXA3, TMEM97, MECOM, G6PC2, FAM174B, KRTCAP3, SRPRA, TECPR1, SMPDL3B, PDX1, PDIA2, XYLT2, PRSS16, DAP, KCNQ1, BAIAP2L1, MUC1, ANXA4, PLPP5, VWA2, PGC, TMEM51, CA9,
LINC00261, CFTR, MNX1, SST, LIPF, MOGS, RASEF, CDC42EP1, CRACR2B, ERICH5, EPB41L4B, CEL, BHLHA15, SMIM22, C9orf152, CCKBR, UCN3, ZFPM1, SLC18A1, P4HB, CELA3A, SLC44A3, CPA1, YIPF3, CPB1,
SLC43A1, SLC9A4, SRPRB, PNLIPRP1, ATP4A, CBLIF, KCNE2, RASSF6, CREB3L1, FMO5, KCTD14, RBPJL, SCTR, SYNPR-AS1, MCIDAS, GP2, KIRREL2, CPA2, LINC01829, CFC1, PRSS1, KLK1, PGA4, CTRB1, ATP4B,
GPRC5C, SSR2, RRBP1, ERN1, LSR, ZNF33B, CYSTM1, CLDN18, PRSS3, STARD10, CHGA, SEL1L, SLC4A2, ARHGEF28, TIMCC, PDCD4, VSIG2, CTRL, PDILT, CTRB2, NR5A2, SLC25A5, SERPINI2, TPRN, PLA2G1B,
SND1, ALG5, PLPP6, A4GNT, XBP1, RHOXF1P1, DBH, LGR4, UBA5, SEC61A1, ARFGAP3, LLGL2, FOXP4, ANXA10, SLC33A1, CLIC6, CLPS, PGA5, PSCA, ALDH1A1, SLC39A5, SYCN, ZNF69, LRRC59, JTB,
ARFIP2, EDEM3, ODR4, TMC4, SSR4, CELA3B, BCAT2, IL22RA1, PRDX4, FKBP11, EIF2AK3, FOXP4-AS1, HERPUD1, CCKAR, RAP1GAP2, REG1A, XPNPEP1, TOX3, GUCA1C, ALG2, ACP1, TRPV6, PGAP6, CXCL17, COASY,
PIK3C2G, CTRC, PALM3, CCDC186, ERP27, EPN1, HID1, PYCR1, MNX1-AS1, IAPP, ESRRG, SHISAL2B, PHETA1, SLC60A1, CELP, MYH13, GPR150, LINC00339, CTSE, PGA3, PKHD1, FBXW12, SEC61B, ICA1, VSIG1,
AQP12B, TBC1D30, ZNF432, SLC4A4, GPT2, ARSL, TPST2, SYVN1, GATA6-AS1, HM13, TC2N, TMED11P, FUT1, CHRNA3, ADAM28, CELA2B, NHSL3, SLC38A5, CELA2A, ERP29, LETMD1, RPH3AL, FNDC3A, ARHGEF38, PTF1A,
NCOA7-AS1, KRT18, COMTD1, FEV, RNF186, LINC02381, AMY2B, SEC23B, TOM1L1, GNMT, TRIM74, OSBPL7, TMED2, SEMA3B-AS1, ZBTB42, SLC38A10, SLC26A9, TMEM92, CCNO, COPZ1, LINC00365, GALNT3, GPR39, TH, TM7SF3,
PGCKA1, TM9SF2, PNLIP, CUZD1, FBXL8, DCDC2, TFF2, PNMT, RFLNA, SLC30A2, INSRR, UMAD1, SLC39A7, C1orf210, LHFPL5, VPS51, POLR1D, CMTM8, RPL36AL, BICDL2, SLC41A2, GIPC2, TMEM51-AS1, TMPRSS2, DDOST,
MUC5AC, AQP12A, AQP8, SPCS3, PACSIN2, PABPC4, TMEM238L, TRIM73, ATP8B1, TMED9, FANCF, TTC17, B4GALNT3, LINC02532, SEC63, LINC00332, PRDM16-DT, SULT1C5P, ABCC3, LINC00682, PRKAB1, CFTR-AS1, TM9SF3, SRC, EPN3
